Organism: Mus musculus
Source: miEAA, GO Annotations indirect mature

microRNAs (23):
mmu-miR-129-5p, mmu-miR-136-5p, mmu-miR-155-5p, mmu-miR-15a-5p, mmu-miR-297b-3p, mmu-miR-30a-5p, mmu-miR-30b-5p, mmu-miR-30c-5p, mmu-miR-30d-5p, mmu-miR-30e-5p, mmu-miR-3108-5p, mmu-miR-340-5p, mmu-miR-378a-3p, mmu-miR-384-5p, mmu-miR-466a-3p, mmu-miR-466d-3p, mmu-miR-466e-3p, mmu-miR-466n-3p, mmu-miR-467f, mmu-miR-467g, mmu-miR-504-5p, mmu-miR-669m-3p, mmu-miR-7a-5p

microRNA set: positive regulation of macrophage proliferation (GO:0120041)
